# ZNF26 (zinc finger protein 26)

Organism: Homo sapiens
Source: ChEA3 tissue library, retina
Content: genes co-expressed with the factor in samples of this tissue

Co-expressed genes (300):
NEDD4, CYB5R5, DELEC1, SPATA6L, SRD5A1, NXNL2, HLA-DQA1, TTC34, SZT2, SLC35E3, EFCAB5, HELB, FAM241A, FRK, TPM3P9, AP002962.1, KCNV1, B4GALNT2, LRRC74B, CPN2, CCDC30, PGBD2, CLEC4E, CCDC125, ZNF200,
EPPIN, RBM28, ASB3, SFT2D2, RP11-386I23.1, KLRD1, RP11-749H20.3, AC004980.9, KIAA2012, PRDM7, RP11-9J18.1, ERVW-1, LCLAT1, AC008072.1, MTO1, IGSF6, MCOLN2, ADAM32, LDHAL6CP, F2RL3, ZNF788P, CFLAR, GK5, RAD51D, HNRNPA1P54,
CYB5R4, MIPOL1, LINC00680, PATE4, SLC22A25, ARHGAP15, HLA-L, LHFPL5, ZNF562, ODF2L, TPRXL, HYKK, RDH16, EFCAB3, ANKRD20A19P, FMO5, AKR1B15, TMEM45A, INO80C, TEX35, PCDHA4, MYORG, CYP4F8, IQCF3, KPNA5,
ANXA13, KIAA1328, SPP2, TCAF2, TCEANC2, TPTE2P2, CFAP251, CFAP69, SPN, FBXO15, FSIP2, RP11-536C10.3, CCDC169, TNFRSF9, DYNAP, HINFP, TAMM41, RP11-307A17.2, ASTN2, RP11-15J10.8, TFPI, C2orf81, HTN1, XAF1, NANOG,
ZNF101, MORC4, C2orf92, CYP46A1, TBC1D8B, NBPF9, RP11-646I6.3, SULT1B1, XRCC2, ZNF19, CHST12, WHAMMP3, LMNTD1, USHBP1, FCRL5, SUCLG2P4, MTRFR, ABCA9, RP11-47I22.4, APELA, RP11-402K9.1, POTEC, FBXO24, OR2A9P, ADGRF1,
CECR7, KYNU, RPAP2, TAF8, GPR82, CCDC122, TAC4, ATP9B, CRYBB2P1, MPV17L, KIR3DX1, DIPK2B, LILRB4, ZNF347, EPS15P1, BLOC1S6, ZNF850, APOL4, INTU, WDPCP, ABO, SLC27A5, RP5-1063M23.3, ACSM2A, APOL6,
HSPBAP1, ZDHHC15, TMC2, RP11-10O17.1, SLC25A45, KATNAL2, SH2D3A, SLFN12L, SULT1C5P, RP11-455G16.1, TMEM236, HTN3, ZNF480, FGF13, ALG11, CMSS1, C4orf36, ZKSCAN3, CA5A, ACSM2B, CLLU1, KLF8, TMEM212, OLA1P3, DHRS2,
FAM228B, FIRRM, ZC3H11D, NPAP1, NFX1, PUS7L, WHAMMP2, SLC18A1, ORC4, CHP2, NME7, FOXL2NB, SIGLEC8, NOX5, AL138479.3, CCDC144A, ZSCAN30, IGFL2, SLC2A5, MCM9, HTRA4, GOLGA2P11, PATE2, CTC-281F24.3, CNR2,
ANKLE1, IDO2, RP11-52B19.10, VPS13B, ZNF774, REL, CFAP107, SIRPB1, RP11-551L14.4, PACRGL, TRPM8, WTIP, ACSF3, ZNF442, SLC52A1, ATP10B, GADL1, TLR10, TMEM182, TPCN2, ZNF471, GLIPR1L2, MYLK3, CLEC2D, MOGAT3,
RP5-1000K24.2, RP11-167N24.3, CCDC83, SHC4, CLN5, CD84, C8orf34, IL1RAP, SMIM31, RP11-526A4.1, ZNF383, TPH2, TMEM213, GRAMD4P3, TECRL, AC073065.3, AC010980.2, EFCAB12, C4BPB, RP11-226E21.4, LINC02898, CRACR2A, GBP5, FCRL3, SPINK9,
C12orf60, CYP3A5, CFAP54, FCAR, SIGLEC10, TCF23, RP5-1198O20.5, ADGRD1, RPS6KA5, RP11-286N22.8, SKINT1L, RP11-169L17.3, SHISAL2A, RP11-44D5.1, OFCC1, LIN28A, CAPS2, ADGRF5P1, TSEN2, MS4A2, CYP4F11, ASB4, ANKUB1, DPPA4, ZNF556,
SPTLC3, ZNF114, RPS4XP5, OR7E94P, GSTO2, MAB21L3, GABPB2, COL28A1, CCDC90B, AMD1P4, MRPS5, NOS1, SLC11A1, C5AR2, CTD-2311M21.2, CYSLTR1, SLC35D4, NECTIN4-AS1, GYG2P1, CAPS, FUT1, RP4-569D19.5, PCDHB1, BMS1P17, HTR3B
